maternal process involved in parturition
Xenopus tropicalis, Gene Ontology annotations

A reproductive process occurring in the mother that results in birth.

Identifier: GO:0060137
Parent terms: is a multicellular organismal reproductive process; part of parturition
Aspect: biological process
Evidence codes: IBA biological aspect of ancestor

Genes annotated directly (1):
- oxtr (oxytocin receptor): involved in, IBA
